# Tumor‐associated macrophage (TAM), Liver, Hepatocellular Carcinoma

Organism: Homo sapiens
Source: CellMarker 2.0
Tissue: Liver
Condition: Hepatocellular Carcinoma

Marker genes (6):
- GPNMB (glycoprotein nmb): review (PMID 35304295)
- APOE (apolipoprotein E): review (PMID 35304295)
- SLC40A1 (solute carrier family 40 member 1): review (PMID 35304295)
- TREM2 (triggering receptor expressed on myeloid cells 2): review (PMID 35304295)
- C1QA (complement C1q A chain): review (PMID 35304295)
- C1QB (complement C1q B chain): review (PMID 35304295)

Papers: Understanding initiation and progression of hepatocellular carcinoma through single cell sequencing. Biochimica et biophysica acta. Reviews on cancer 2022 (PMID 35304295)
